Organism: Homo sapiens
Source: Harmonizome dataset GeneRIF Biological Term Annotations
Set type: biological term
Association: gene-biological term associations from literature-supported statements describing functions of genes
Measurement: association by literature curation

Genes (7):
EPB41, GATA1, HMBS, HMOX1, MPP1, NF2, PPOX

Gene list: nonerythroid
